acetyl-CoA metabolic process
Caenorhabditis elegans, Gene Ontology annotations

The chemical reactions and pathways involving acetyl-CoA, a derivative of coenzyme A in which the sulfhydryl group is acetylated; it is a metabolite derived from several pathways (e.g. glycolysis, fatty acid oxidation, amino-acid catabolism) and is further metabolized by the tricarboxylic acid cycle. It is a key intermediate in lipid and terpenoid biosynthesis.

Identifier: GO:0006084
Synonyms: acetyl coenzyme A metabolic process; acetyl coenzyme A metabolism; acetyl-CoA metabolism
Parent terms: is a acyl-CoA metabolic process
Child terms with annotated genes: acetyl-CoA biosynthetic process (8); isopentenyl diphosphate biosynthetic process, mevalonate pathway (3)
Aspect: biological process
Evidence codes: IBA biological aspect of ancestor; IEA electronic annotation

Genes annotated directly (1):
- hmgs-1 (Hydroxymethylglutaryl-CoA synthase): involved in, IEA; IBA

Further genes annotated to more specific terms (11):
acly-1, acly-2, acs-19, dlat-1, dlat-2, F32D8.13, mlcd-1, mvk-1, pdha-1, pdhb-1, Y48B6A.13
